Disease: Inherited isolated arrhythmogenic cardiomyopathy, dominant-left variant
Species: Homo sapiens
Database: Orphanet rare diseases and associated genes
Identifier: ORPHA:293888
Parent terms: is a Inherited isolated arrhythmogenic cardiomyopathy

Associated genes (11):
- CTNNA3 (catenin alpha 3): disease-causing germline mutation(s), PMID:23136403
- DSC2 (desmocollin 2): disease-causing germline mutation(s), PMID:20301310
- DSG2 (desmoglein 2): disease-causing germline mutation(s), PMID:20301310
- DSP (desmoplakin): disease-causing germline mutation(s), PMID:20301310
- JUP (junction plakoglobin): disease-causing germline mutation(s), PMID:20301310
- LDB3 (LIM domain binding 3): disease-causing germline mutation(s), PMID:25041374
- LMNA (lamin A/C): disease-causing germline mutation(s), (not yet assessed) PMID:23736219 PMID:22199124
- PKP2 (plakophilin 2): disease-causing germline mutation(s), PMID:20301310
- TGFB3 (transforming growth factor beta 3): disease-causing germline mutation(s), PMID:20301310
- TMEM43 (transmembrane protein 43): disease-causing germline mutation(s) (loss of function), PMID:20301310
- TTN (titin): disease-causing germline mutation(s) (loss of function), PMID:21810661
